Relations of Homo sapiens B2M in MSigDB transcription factor motif sets, through Pathway Commons

B2M has its expression controlled by CEBPA; IRF1; IRF2; IRF8; LEF1; NF1; PAX4; STAT1; STAT2.